# hypothyroidism

Organism: Homo sapiens
Source: Harmonizome dataset GeneRIF Biological Term Annotations
Set type: biological term
Association: gene-biological term associations from literature-supported statements describing functions of genes
Measurement: association by literature curation

A deficiency of thyroid hormone. (Experimental Factor Ontology, EFO_0004705)

Genes (65):
LEP, NAMPT, TNFRSF11B, PTPN22, PTPRJ, FOXE1, CGA, DUOXA2, NKX2-1, CXCL9, PAX8, FTH1, TG, INHBB, CRP, TGM1, IYD, HLA-DRB4, THRA, PROP1, TRH, FSHR, THBD, TFPI, CXCL10,
HLA-DQB1, LRPAP1, TSHB, RETN, TNNT2, VAV3, HLA-DRB1, GNAS, NCOR1, INS, PON1, TFRC, CXCL11, REN, IL4, RBP4, HLA-DRB3, IGFBP3, CTLA4, CPB2, NOS2, GHRL, PDE8B, SLC5A5, SERPINA12,
FGF21, ALAD, SH2B3, IGF1, TPO, TNF, THRB, DIO2, TSHR, DUOX2, IGFBP1, POU1F1, GSTO2, IGSF1, UCP2
